microRNA set: precatalytic spliceosome (GO:0071011)
Species: Mus musculus
Database: miEAA, GO Annotations indirect mature

microRNAs (23):
- mmu-miR-126a-5p
- mmu-miR-129-1-3p
- mmu-miR-129-2-3p
- mmu-miR-1892
- mmu-miR-1896
- mmu-miR-297b-3p
- mmu-miR-335-3p
- mmu-miR-3961
- mmu-miR-466a-3p
- mmu-miR-466d-3p
- mmu-miR-466e-3p
- mmu-miR-466f-3p
- mmu-miR-466n-3p
- mmu-miR-466q
- mmu-miR-467f
- mmu-miR-467g
- mmu-miR-5120
- mmu-miR-669c-3p
- mmu-miR-669m-3p
- mmu-miR-6951-3p
- mmu-miR-7013-3p
- mmu-miR-7078-3p
- mmu-miR-7116-3p
